Organism: Drosophila melanogaster
Source: FlyBase phenotype annotations (phenotypic class, or the anatomical structure affected)

Genes whose perturbation gives this phenotype (8):
- Pen (Pendulin): Pen<D14> PMID:21151903
- org-1 (optomotor-blind-related-gene-1): org-1<OJ487> PMID:22318630
- Git (G protein-coupled receptor kinase interacting ArfGAP): Git<ex21C> PMID:18996366
- slou (slouch): slou<286> PMID:10498687
- sli (slit): sli<2>
- robo1 (roundabout 1): robo1<1>
- Poxm (Pox meso): Poxm<R361> PMID:17942482
- Pak (p21-activated kinase): Pak<20> (germline clone) PMID:18996366

Further genes annotated to more specific terms (2):
- ab (abrupt)
- Tig (Tiggrin)

Phenotype: muscle cell of A1-7 lateral oblique muscle 1
Any muscle cell (FBbt:00005074) that is part of some A1-7 lateral oblique muscle 1 (FBbt:00058442).
Identifier: FBbt:00000615
Synonyms: A1-7 LO1 cell; A1-7 peo1 cell; muscle cell of A1-7 pleural external oblique 1
Parent terms: is a muscle cell of lateral oblique muscle 1; is a A1-7 oblique muscle cell; is a SN innervated muscle cell of A1-7; part of A1-7 lateral oblique muscle 1
Child terms with annotated genes: muscle cell of abdominal 2 lateral oblique muscle 1 (2); muscle cell of abdominal 3 lateral oblique muscle 1 (2); muscle cell of abdominal 4 lateral oblique muscle 1 (2); muscle cell of abdominal 5 lateral oblique muscle 1 (2); muscle cell of abdominal 6 lateral oblique muscle 1 (2); muscle cell of abdominal 7 lateral oblique muscle 1 (2)
